Organism: Homo sapiens
Source: Harmonizome dataset GO Biological Process Annotations 2025
Set type: biological process
Association: gene-biological process associations from curated gene annotations
Measurement: association by literature curation

Genes (8):
ANXA1, CD86, IL18, NLRP3, PRKCZ, RARA, SOCS5, TNFSF4

Gene set: regulation of T-helper 2 cell differentiation
Any process that modulates the frequency, rate or extent of T-helper 2 cell differentiation. (Gene Ontology, GO_0045628)
Link: http://amigo.geneontology.org/amigo/term/GO:0045628
